Disease: congenital nonspherocytic hemolytic anemia 7
Species: Rattus norvegicus
Database: Alliance of Genome Resources disease annotations
Description: An amino acid metabolic disorder and a congenital nonspherocytic hemolytic anemia that is characterized by decreased levels of cellular glutathione and gamma-glutamylcysteine and hemolytic anemia that has material basis in homozygous or compound heterozygous mutation in the GCLC gene on chromosome 6p12.1.
Identifier: DOID:0111681
Synonyms: CNSHA7; gamma-glutamylcysteine synthetase deficiency; glutamate-cysteine ligase deficiency; hemolytic anemia due to gamma-glutamylcysteine synthetase deficiency
Parent terms: is a autosomal recessive disease; is a congenital nonspherocytic hemolytic anemia; is a amino acid metabolic disorder
Evidence codes: IEA electronic annotation

Associated genes (1):
- Gclc (glutamate-cysteine ligase, catalytic subunit): implicated via orthology, IEA based on GCLC (Hsa)
